Organism: Homo sapiens
Source: ChEA3 tissue library, osteoblast
Content: genes co-expressed with the factor in samples of this tissue

Co-expressed genes (300):
ZNF615 SEL1L CLCC1 BRAF ZKSCAN1 BRD10 EFR3A GOLM2 KIDINS220 GPBP1L1 RNF103 ZNF181 TMCC1 ZNF570 FEM1B ARB2A MIA3 ZNF234 TBCEL DOP1A LRRC37A16P UBR2 ZNF566 RALGAPB PSEN1
GSK3B MPDZ PLEKHM3 TRIM13 ZFYVE9 UBN2 PEAK1 ZXDB TRIM4 MMAA LONP2 STX6 TRAPPC11 SOS1 ATP11B ZNF623 ZKSCAN8 XPR1 KIAA0232 LMF1 BCLAF3 ZNF134 TMEM106B PHKB ANKIB1
GNAQ ZNF25 RALGAPA1 ZNF800 B3GALNT1 SNX19 SLC30A4 TBC1D19 FRS2 ZNF529 SGPP1 MTDH ZNF84 ZNF287 CLDN18 ATOSA DNAJB14 TOR1AIP1 YTHDF3 ZNF260 ZNF12 SENP6 INPP4A SETX TMED10
ZRANB1 ZNF737 MAN1A2 KMT2E RBAK ZNF671 JMY RCOR3 PDZD8 EDEM3 CCPG1 GLS ZBTB11 PRKAR1A ZNF225 SERAC1 JHY VWA8 FCHSD2 ARID4B ZFP3 EXOC6B KLHL27 NAPEPLD TRAM1
AFTPH AHR ZMAT3 TM9SF2 FAM13B CMTR2 MON2 MAP1A PPM1A ZMYND11 TMEM260 VPS13B ZNF112 ITSN2 PLA2G12A CAMSAP2 HCFC2 PTPN21 PIGN ZNF354C BTBD7 TMEM168 CDC42BPA ZNF846 HYCC2
RNF170 SETD7 ZNF81 RAB3GAP1 COG3 ZC3H11A USP38 LATS1 ZNF248 ZNF197 VPS36 UBXN2B SNX13 CYP1B1 ZNF224 HGSNAT ZFP28 FBXL17 ZNF491 ACOX2 CATSPERE SNRK FAM8A1 TMEM184C ZNF135
ATF6 ULK2 HECTD1 BMPR1A USP34 SCAF11 RAB11FIP1P1 TAB3 MAP9 BMPR2 ZNF140 ATMIN NCOA2 TBC1D12 ZBTB1 SLC66A3 TK2 ZMYM6 TRAPPC8 SIPA1L1 SGMS2 URI1 SH3YL1 KRIT1 NAALADL2
GPATCH2L ZNF461 DSTYK RNF217 ATF2 ASH1L ZMYM5 RNF180 DMXL1 NAA30 SERINC1 ZNF449 RNF11 CAPN7 FNDC3B RNF139 TAF1 NUFIP2 DCAF17 MKLN1 LMBR1 RRAGB AKAP11 NF1 CCSER2
NBR1 BBS12 ZNF189 RNF19A EXD2 ZNF624 ZNF708 KIF3A PTPRK ATAD1 FHIP2A RMDN2 ZNF879 ZNF417 SOS2 DDI2 LCA5 ZFP37 MORC3 AFF4 HEATR5A CFAP97 GPR135 PHF20L1 CIPC
FGF14 CDK13 SPIN3 PLXDC2 VPS8 ZNF44 HMBOX1 DAAM1 ZFYVE16 LPGAT1 IDE NCKAP1 XPOT PREPL EPS15 WDFY3 DCAF10 INO80D ZYG11B FBN1 ZNF621 DCUN1D1 RIMOC1 EEA1 FBXO3
SPAST ATRN FAM171B PLEKHA8 TP53INP1 ZNF549 RAB3GAP2 CLIP4 MED13 ANKRD13C CMTM4 NBPF12 ESYT2 THBS2 ETFDH TRIP11 PCDHGB3 ZNF10 PRSS23 PIK3CA SPTLC1 DYM GOLGB1 ZNF91 TMEM117
ZNF45 ARHGEF12 CARF UBR3 ZNF75D ZNF148 CLIP1 TNKS2 WDR7 RANBP2 TJP1 NEMF SERINC3 RP11-113D6.10 KCTD18 ZNF41 MYO1E ZNF836 TTC14 PLGLB1 ITGA11 PCDHGA7 SGMS1 KIAA1671 WBP1L

Transcription factor: ZNF329 (zinc finger protein 329)
